# Vitamin H (biotin) metabolism

Organism: Homo sapiens
Source: EHMN, ConsensusPathDB

Genes (6):
SLC19A3, SLC25A15, SLC5A6, SLC16A1, SLC25A2, BTD
